Compounds and their targets, Probes & Drugs
Organism: Homo sapiens

PD183015: TSPO (biochemical pActivity 4.85)
PD182252: TSPO (biochemical pActivity 5.16)
PD182653: TSPO (biochemical pActivity 5.5)
P7C3-A20: TSPO (biochemical pActivity 5.7)
PD182662: TSPO (biochemical pActivity 5.91); POL (biochemical pActivity 4.0)
AZ-PRMT5i-1: TSPO (biochemical pActivity 6.21); PRMT5 (inhibitor; biochemical pActivity 8.26; cellular pActivity 8.22)
Quinazoline derivative 2: TSPO (biochemical pActivity 6.22)
Quinazoline derivative 5: TSPO (biochemical pActivity 6.22)
PD241925: TSPO (biochemical pActivity 6.57); MRGPRX1 (cellular pActivity 7.85)
PD187017: TSPO (biochemical pActivity 6.77)
PD187104: TSPO (biochemical pActivity 6.81)
PD179768: TSPO (biochemical pActivity 7.0)
PD187392: TSPO (biochemical pActivity 7.02)
PD174931: TSPO (biochemical pActivity 7.19)
Quinazoline derivative 7: TSPO (biochemical pActivity 7.22)
PD228993: TSPO (biochemical pActivity 7.37)
Pyrazolopyrimidine acetamide analog 1: TSPO (biochemical pActivity 7.71; cellular pActivity 7.9)
PD174874: TSPO (biochemical pActivity 7.96)
PD187105: TSPO (biochemical pActivity 8.01)
Benzothiazepine analog 4: TSPO (biochemical pActivity 8.05); ALDH1A1 (biochemical pActivity 4.4); MAPT (biochemical pActivity 4.7)
DPA-714: TSPO (biochemical pActivity 8.2; cellular pActivity 8.01)
ICX5600133: TSPO (biochemical pActivity 8.37)
N-Desmethyl-PK 11195: TSPO (biochemical pActivity 8.44)
SSR-180575: TSPO (biochemical pActivity 8.46)
PD174869: TSPO (biochemical pActivity 8.58)
Benzothiazepine analog 9: TSPO (biochemical pActivity 8.59)
Quinazoline derivative 4: TSPO (biochemical pActivity 8.6)
Flutriciclamide F-18: TSPO (biochemical pActivity 8.62)
PD174873: TSPO (biochemical pActivity 8.62)
PMID27607364-Compound-64: TSPO (biochemical pActivity 8.69)
Benzothiazepine analog 5: TSPO (biochemical pActivity 8.7)
ER-176 C-11: TSPO (biochemical pActivity 8.81)
Benzothiazepine analog 3: TSPO (biochemical pActivity 8.85)
PD174930: TSPO (biochemical pActivity 8.87)
Benzothiazepine analog 6: TSPO (biochemical pActivity 8.93)
PMID27607364-Compound-65: TSPO (biochemical pActivity 8.94)
PBR-06 F-18: TSPO (biochemical pActivity 9.0)
PD174872: TSPO (biochemical pActivity 9.01)
Benzothiazepine analog 7: TSPO (biochemical pActivity 9.03)
DAA-1097: TSPO (biochemical pActivity 9.04)
